Organism: Homo sapiens
Source: Probes & Drugs

Targets (10):
- PI4KA (phosphatidylinositol 4-kinase alpha): biochemical pActivity 5.39
- PI4KB (phosphatidylinositol 4-kinase beta): biochemical pActivity 5.97
- PIK3C3 (phosphatidylinositol 3-kinase catalytic subunit type 3): inhibitor; biochemical pActivity 8.4
- PIK3CA (phosphatidylinositol-4,5-bisphosphate 3-kinase catalytic subunit alpha): biochemical pActivity 5.09
- PIK3CB (phosphatidylinositol-4,5-bisphosphate 3-kinase catalytic subunit beta): biochemical pActivity 4.67
- PIK3CD (phosphatidylinositol-4,5-bisphosphate 3-kinase catalytic subunit delta): biochemical pActivity 5.72
- PIK3CG (phosphatidylinositol-4,5-bisphosphate 3-kinase catalytic subunit gamma): biochemical pActivity 5.57
- PIK3R4 (phosphoinositide-3-kinase regulatory subunit 4): cellular pActivity 7.6
- PIP5K1A (phosphatidylinositol-4-phosphate 5-kinase type 1 alpha): biochemical pActivity 5.31
- PIP5K1C (phosphatidylinositol-4-phosphate 5-kinase type 1 gamma): biochemical pActivity 5.94

Compound: VPS34-IN-1
